Pulmonary sequestration
Homo sapiens, Enrichr library Rare Diseases GeneRIF Gene Lists

Set type: genes associated with a disease
Resource: https://www.ncbi.nlm.nih.gov/gene/about-generif

Genes (32):
- CYSLTR1 (cysteinyl leukotriene receptor 1)
- F2RL1 (F2R like trypsin receptor 1)
- AMOTL2 (angiomotin like 2)
- ITGA2 (integrin subunit alpha 2)
- MUC5AC (mucin 5AC, oligomeric mucus/gel-forming)
- SCNN1G (sodium channel epithelial 1 subunit gamma)
- ITGB1 (integrin subunit beta 1)
- ENO1 (enolase 1)
- CXCR2 (C-X-C motif chemokine receptor 2)
- IL10 (interleukin 10)
- ERBB2 (erb-b2 receptor tyrosine kinase 2)
- AMOT (angiomotin)
- CCNE1 (cyclin E1)
- HIF1A (hypoxia inducible factor 1 subunit alpha)
- TGM2 (transglutaminase 2)
- TGFB1 (transforming growth factor beta 1)
- ITGA3 (integrin subunit alpha 3)
- IL13 (interleukin 13)
- KRAS (KRas proto-oncogene, GTPase)
- FAM13A (family with sequence similarity 13 member A)
- CDKN1B (cyclin dependent kinase inhibitor 1B)
- PRKN (parkin RBR E3 ubiquitin protein ligase)
- RHOA (ras homolog family member A)
- CCND2 (cyclin D2)
- HMOX1 (heme oxygenase 1)
- IL33 (interleukin 33)
- CDH1 (cadherin 1)
- PPARG (peroxisome proliferator activated receptor gamma)
- TLR4 (toll like receptor 4)
- KRT20 (keratin 20)
- MECP2 (methyl-CpG binding protein 2)
- DICER1 (dicer 1, ribonuclease III)
